dystonia 23
Homo sapiens, Rat Genome Database disease ontology annotations

A focal dystonia characterized by adult-onset cervical dystonia typically in the fourth or fifth decade of life that has material basis in autosomal dominant inheritance of heterozygous mutation in the CACNA1B gene on chromosome 9q34.

Identifier: DOID:0090051
Synonyms: DYT23
Parent terms: is a autosomal dominant disease; is a focal dystonia
Evidence codes: IAGP association of genotype and phenotype

Genes annotated directly (2):
- CIZ1 (CDKN1A interacting zinc finger protein 1): IAGP from ClinVar PMID:25741868
- CACNA1B (calcium voltage-gated channel subunit alpha1 B): IAGP from ClinVar PMID:25741868
